# neuroblast NB7-1

Organism: Drosophila melanogaster
Source: FlyBase phenotype annotations (phenotypic class, or the anatomical structure affected)

Neuroblast that delaminates in the first wave and generates the largest primary lineage, producing more than 40 cells in each hemisegment (Schmid et al., 1999). Its embryonic progeny include the U neurons and a large number of local interneurons (Schmid et al., 1999). In the embryo, one of these cells can be found in each hemisegment from S1-A9 (Birkholz et al., 2013; Urbach et al., 2016). In the larva, it resumes proliferation in segments S3 to A1 (Lacin and Truman, 2016). The neurons that develop from this neuroblast after larval hatching form postembryonic lineage 3, located at the posterior border of the neuromere (Lacin and Truman, 2016).

Genes whose perturbation gives this phenotype (6):
- Egfr (Epidermal growth factor receptor): Egfr<f2> PMID:9693134; Egfr<f2> PMID:9693133
- hb (hunchback): hb<12> PMID:11861485
- insc (inscuteable): insc<22> PMID:12101099; insc<22> (somatic clone) PMID:19782677
- N (Notch): N<55e11> (somatic clone) PMID:19782677
- SoxN (SoxNeuro): SoxN<U6-35> PMID:12183374
- vnd (ventral nervous system defective): vnd<6> PMID:8050360

Identifier: FBbt:00001380
Synonyms: lineage 3 neuroblast; lineage NB7-1 neuroblast; NB 3; neuroblast 3; neuroblast NB7-1
Parent terms: is a stage 1 neuroblast; is a segmentally-repeated neuroblast
